protein binding (part 53 of 61)
Homo sapiens, Gene Ontology annotations

Binding to a protein.

Identifier: GO:0005515
Synonyms: protein amino acid binding
Parent terms: is a binding
Child terms with annotated genes: SNARE binding (98); opsonin binding (21); complement binding (25); farnesylated protein binding (1); G-protein alpha-subunit binding (31); fibronectin binding (29); p53 binding (71); opsin binding (5); dystroglycan binding (12); signaling receptor binding (1356); calmodulin binding (123); lamin binding (17); profilin binding (12); beta-catenin binding (105); cytoskeletal protein binding (962); transcription factor binding (592); Wnt-protein binding (31); growth factor binding (128); enzyme binding (2112); protein domain specific binding (603); cytokine binding (142); clathrin binding (47); cyclin binding (32); hemoglobin binding (9); GTP-dependent protein binding (24); beta-2-microglobulin binding (11); kininogen binding (2); heat shock protein binding (133); translation initiation factor binding (33); G-protein beta-subunit binding (24); G-protein gamma-subunit binding (2); haptoglobin binding (2); ubiquitin-like protein binding (112); copper-dependent protein binding (2); GTPase activating protein binding (12); apolipoprotein binding (18); very-low-density lipoprotein particle binding (5); inhibin binding (4); nodal binding (6); co-receptor binding (13); histone binding (172); identical protein binding (2226); X11-like protein binding (1); ATP-dependent protein binding (7); SMC family protein binding (1); laminin binding (25); proteoglycan binding (40); angiostatin binding (4); phosphatidylinositol 3-kinase binding (27); insulin binding (5); insulin receptor substrate binding (13); transmembrane transporter binding (148); S100 protein binding (14); alpha-catenin binding (11); gamma-catenin binding (12); dynein light chain binding (9); dynein heavy chain binding (14); dynein intermediate chain binding (37); TRAIL binding (5); SMAD binding (79)
Aspect: molecular function
Further genes annotated only to more specific terms: 1014
Evidence codes: IDA direct assay; IMP mutant phenotype; IPI physical interaction; ISS sequence or structural similarity; TAS traceable author statement

Genes annotated directly, continued:
- APCDD1L: enables, IPI with CYBC1 PMID:32296183; IPI with FXYD6 PMID:32296183; IPI with YIPF1 PMID:32296183
- ANKRD40: enables, IPI with FXR1 PMID:21653829; IPI with SDCBP PMID:25416956; IPI with AHCY PMID:25416956; IPI with RAD23A PMID:25416956; 14 more
- RGS12 (regulator of G protein signaling 12): enables, IPI with PM20D2 PMID:32296183; IPI with GRID2IP PMID:36115835; IPI with DLG4 PMID:36115835; IPI with APBA1 PMID:36115835; 19 more
- CHFR: enables, IPI with PML PMID:15467728; IPI with PARP1 PMID:18172500; IPI with HDAC1 PMID:19182791; IPI with HDAC2 PMID:19182791; 4 more
- PTH2R: enables, IPI with HMG20A PMID:25416956; IPI with DYNLT1 PMID:32296183; IPI with GRID2IP PMID:36115835; IPI with MPDZ PMID:36115835; 19 more
- FAM47B: enables, IPI with CCDC125 PMID:32296183; IPI with CARD10 PMID:32296183
- STBD1: enables, IPI with GABARAP PMID:20562859; IPI with GABARAPL2 PMID:20562859; IPI with MAP1LC3B PMID:20562859; IPI with GABARAPL1 PMID:20562859; 12 more
- TOX3: enables, IPI with CITED1 PMID:21172805
- ZNF23: enables, IPI with SPRY1 PMID:32296183; IPI with KRTAP10-8 PMID:32296183; IPI with TRAF1 PMID:32296183; IPI with MOBP PMID:32296183; 13 more
- EIF4E2: enables, IPI with EIF4EBP1 PMID:15094042; IPI with YWHAZ PMID:15161933; IPI with EIF4ENIF1 PMID:16189514; IPI with EIF4EBP1 PMID:17368478; 51 more
- MCAM: enables, IPI with CNTN1 PMID:32822567; IPI with CNTN1 PMID:33961781; IPI with CNTN1 PMID:35922511; IPI with FUT2 PMID:36739428
- NECAP2: enables, IPI with AP2B1 PMID:16189514; IPI with AP2B1 PMID:33961781; IPI with AP2B1 PMID:35271311
- ALDH7A1: enables, IPI with EPS8 PMID:21988832; IPI with LCN2 PMID:32296183; IPI with MYG1 PMID:32296183
- PAK6: enables, IPI with CDC42 PMID:20936779; IPI with LRRK2 PMID:24510904; IPI with LRRK2 PMID:24947832; IPI with RHOJ PMID:25416956; 9 more
- PIERCE2: enables, IPI with QRICH1 PMID:32296183
- IRX2: enables, IPI with TLE5 PMID:32296183; IPI with PFDN5 PMID:32296183; IPI with PLAGL2 PMID:32296183
- ATAD3A: enables, IPI with HSPD1 (occurs in mitochondrion) PMID:22664726; IPI with DNM1L PMID:30914652; IPI with CLPB PMID:31522117
- DNAJC27: enables, IPI with TFCP2 PMID:25416956; IPI with TFCP2 PMID:32296183
- EWSR1 (EWS RNA binding protein 1): enables, IPI with PLSCR1 PMID:16189514; IPI with ZNF165 PMID:16189514; IPI with SMAD4 PMID:16189514; IPI with MAPK1IP1L PMID:16189514; 28 more
- LIG3 (DNA ligase 3): enables, IPI with TDP1 PMID:15744309; IPI with POLB PMID:19336415; IPI with XRCC1 (part of double-strand break repair; part of base-excision repair) PMID:19589734; IPI with PYCARD PMID:24407287; 3 more
- PIAS2: enables, IPI with AR PMID:11477070; IPI with PARK7 PMID:11477070; IPI with UniProtKB:O88508 PMID:14752048; IPI with NIN PMID:16154161; 87 more
- C17orf67: enables, IPI with UniProtKB:A2RRN7 PMID:25416956; IPI with GOPC PMID:25416956; IPI with OPTN PMID:32814053
- IRF5: enables, IPI with CREBBP PMID:18836453; IPI with RELA (occurs in nucleus) PMID:20237317; IPI with MAVS PMID:21903422; IPI with SGTA PMID:21988832; 3 more
- SBDS: enables, IPI with NPM1 PMID:17475909; IPI with NIP7 PMID:17643419; IPI with CLN3 PMID:20015955; IPI with ACD PMID:21044950; 4 more
- NAF1: enables, IPI with DKC1 PMID:16601202; IPI with DKC1 (occurs in nucleus) PMID:16601202; IPI with NOP10 PMID:16601202; IPI with DKC1 PMID:16618814; 31 more
- ATAT1: enables, IPI with YWHAE PMID:36931259
- ZNF143 (zinc finger protein 143): enables, IPI with CHD8 PMID:17938208; IPI with SNRPB PMID:32296183; IPI with LMO1 PMID:32296183; IPI with SUOX PMID:32296183; 20 more
- MSL3: enables, IPI with MSL1, KAT8 PMID:30224647; IPI with WFS1 PMID:32814053
- ITFG2: enables, IPI with OTUD3 PMID:33961781; IPI with OTUD3 PMID:38288086
- EHD4: enables, IPI with EHD1 PMID:17233914; IPI with EHD3 PMID:17233914; IPI with EHD2 PMID:17233914; IPI with MICALL1 PMID:19864458; 1 more
- TEX35: enables, IPI with NUTF2 PMID:32296183; IPI with SET PMID:32296183; IPI with UBL5 PMID:32296183; IPI with C14orf119 PMID:32296183; 13 more
- SLC16A6: enables, IPI with WFS1 PMID:32814053
- GPR101: enables, IPI with CDIPT PMID:32296183; IPI with LAT PMID:32296183; IPI with TM4SF4 PMID:32296183; IPI with RTP2 PMID:32296183; 15 more
- MYOM2: enables, IPI with DYSF PMID:23414517
- HCAR3: enables, IPI with RAMP1 (occurs in plasma membrane) PMID:39083597; IPI with RAMP2 (occurs in plasma membrane) PMID:39083597; IPI with RAMP3 (occurs in plasma membrane) PMID:39083597
- OSBPL9: enables, IPI with OSBPL11 (occurs in Golgi apparatus) PMID:19615732; IPI with OSBPL10 (occurs in Golgi apparatus) PMID:19615732; IPI with OSBPL11 (occurs in Golgi apparatus) PMID:20599956; IPI with OSBPL11 (occurs in Golgi apparatus) PMID:22906437; 3 more
- GGPS1: enables, IPI with ATOX1 PMID:25416956; IPI with SDCBP PMID:32296183
- TMSB4Y: enables, IPI with TERF2IP PMID:21044950
- MIEF2 (mitochondrial elongation factor 2): enables, IPI with RABAC1 PMID:16189514; IPI with UBQLN1 PMID:16189514; IPI with RABAC1 PMID:19060904; IPI with DNM1L PMID:21508961; 30 more
- FTSJ3 (FtsJ RNA 2'-O-methyltransferase 3): enables, IPI with EIF2AK2 PMID:21903422; IPI with OAS3 PMID:21903422; IPI with H1-4 (occurs in nucleus) PMID:28514442; IPI with H1-4 (occurs in nucleus) PMID:30021884; 7 more
- UBR1 (ubiquitin protein ligase E3 component n-recognin 1): enables, IPI with UBE2B PMID:16169070; IPI with UBE2B PMID:21422291; IPI with CRH PMID:28514442; IPI with TTR PMID:32814053; 4 more
- TEX13B (testis expressed 13B): enables, IPI with VSNL1 PMID:32296183; IPI with HPCAL4 PMID:32296183
- ABHD12B: enables, IPI with LAMP2 PMID:32814053; IPI with SH3GLB1 PMID:32814053
- GALNT2: enables, IPI with NOD2 PMID:21699783; IPI with KASH5 PMID:25416956; IPI with COQ9 PMID:32296183; IPI with KASH5 PMID:32296183; 2 more
- AKNA: enables, IPI with CD2BP2 PMID:16000308; IPI with LMO1 PMID:32296183
- PIM3: enables, IPI with BAD PMID:17270021
- BST2: enables, IPI with UniProtKB:A9QPL9 PMID:19179289; IPI with LILRA4 PMID:19564354; IPI with MMP14 PMID:22065321; IPI with UniProtKB:P69699 PMID:22072710; 3 more
- SLF2: enables, IPI with SLF1 PMID:25931565; IPI with SMC6 PMID:26496610; IPI with SLF1 PMID:26496610; IPI with PSMA1 PMID:32296183; 12 more
- CIMIP2A: enables, IPI with HGS PMID:32296183; IPI with PROP1 PMID:32296183; IPI with SMYD1 PMID:32296183; IPI with RHOXF2 PMID:32296183
- NOSIP: enables, IPI with NOS3 PMID:11149895; IPI with NOS1 PMID:11149895; IPI with ZNF410 PMID:32296183
- KCNH3: enables, IPI with UniProtKB:P04578 PMID:20638388
- LDB2: enables, IPI with LMO4 PMID:15231748; IPI with LMO4 PMID:18330356; IPI with TSNAX PMID:18330356; IPI with SSBP3 PMID:18330356; 23 more
- OTUD1: enables, IPI with RIPK2 PMID:38012669
- CNGA1: enables, IPI with UniProtKB:Q5ICW4 PMID:20890309; IPI with UniProtKB:Q9JLM9 PMID:20890309
- UNC45A: enables, IPI with SACK1H PMID:25036637; IPI with MEOX2 PMID:25416956; IPI with MAX PMID:25416956; IPI with MARCHF10 PMID:25416956; 10 more
- IFNB1: enables, IPI with PEX19 PMID:32296183
- COA1: enables, IPI with NDUFC2 PMID:32320651; IPI with MT-ND2 PMID:32320651; IPI with TMEM186, ECSIT, ACAD9, NDUFAF1 PMID:32320651
- DENR: enables, IPI with MCTS1 PMID:16169070; IPI with UBC PMID:16874301; IPI with MARCHF5 PMID:16874301; IPI with UBC PMID:16936636; 9 more
- NT5C3A: enables, IPI with DESI1 PMID:32296183; IPI with UBQLN2 PMID:32296183
- GPR173: enables, IPI with CBX6 PMID:28514442; IPI with CBX6 PMID:33961781; IPI with RAMP2 (occurs in plasma membrane) PMID:39083597; IPI with RAMP3 (occurs in plasma membrane) PMID:39083597
- PDE4B (phosphodiesterase 4B): enables, IPI with PDE4D PMID:33961781; IPI with CACNA1C PMID:37207277
- ORM2 (orosomucoid 2): enables, IPI with ORM1 PMID:28514442; IPI with ORM1 PMID:33961781
- KTI12: enables, IPI with FHL3 PMID:25416956
- ABCA1: enables, IPI with APOA1 PMID:12084722; IPI with APOA1 (occurs in plasma membrane; occurs in cell surface) PMID:12084722; IPI with APOE PMID:14754908; IPI with FLOT1 PMID:15469992; 35 more
- LPAR4: enables, IPI with RAMP1 (occurs in plasma membrane) PMID:39083597; IPI with RAMP2 (occurs in plasma membrane) PMID:39083597; IPI with RAMP3 (occurs in plasma membrane) PMID:39083597
- NR1H2: enables, IPI with ACVRL1 PMID:12393874; IPI with RXRA PMID:15722453; IPI with PPARG PMID:15722453; IPI with PPARD PMID:15722453; 13 more
- PLEKHM1: enables, IPI with GABARAP PMID:25500191; IPI with UniProtKB:P18067 PMID:25500191; IPI with VPS41 PMID:25500191; IPI with RAB7A PMID:27291868; 13 more
- SCX (scleraxis bHLH transcription factor): enables, IPI with NCK2 PMID:32296183; IPI with MYF5 PMID:32296183; IPI with TCF4 PMID:32296183
- CHD7: enables, IPI with PBRM1 PMID:20130577; IPI with SMARCC2 PMID:20130577; IPI with CHD8 PMID:20453063; IPI with FAM124B PMID:23285124
- ZNF12: enables, IPI with MCC PMID:32296183; IPI with STX1A PMID:32296183; IPI with MDFI PMID:32296183; IPI with CARD10 PMID:32296183; 1 more
- GPATCH2L: enables, IPI with SUV39H1 PMID:23455924; IPI with ZNF263 PMID:25416956; IPI with ZBTB48 PMID:25416956; IPI with MEOX2 PMID:25416956; 54 more
- TOP1: enables, IPI with TOPORS PMID:10352183; IPI with BTBD2 PMID:12878161; IPI with BTBD1 PMID:12878161; IPI with ABL1 PMID:15448168; 8 more
- KCND2: enables, IPI with DPP6, KCNIP2 PMID:10551270; IPI with DPP6, KCNIP1 PMID:10551270; IPI with KCNIP2 PMID:11287421; IPI with KCNIP2 PMID:14623880; 3 more
- FBLN2 (fibulin 2): enables, IPI with FBN1 PMID:19349279; IPI with COL8A1 PMID:32296183; IPI with OTX1 PMID:32296183; IPI with JOSD1 PMID:32296183; 4 more
- TOM1L1 (target of myb1 like 1 membrane trafficking protein): enables, IPI with HGS PMID:15611048; IPI with TSG101 PMID:15611048; IPI with TOLLIP PMID:16412388; IPI with VAV2 PMID:18654987; 12 more
- CHMP3: enables, IPI with CHMP4A PMID:14505570; IPI with CHMP2A PMID:14519844; IPI with CHMP2A PMID:16730941; IPI with STAMBP (occurs in late endosome membrane) PMID:16730941; 23 more
- SP3: enables, IPI with HLTF PMID:10391891; IPI with ESR1 (occurs in nucleus) PMID:10816575; IPI with HDAC1 PMID:12176973; IPI with HDAC2 PMID:12176973; 9 more
- RAD17: enables, IPI with SNU13 PMID:10593953; IPI with HUS1 PMID:10884395; IPI with RAD9A PMID:10884395; IPI with MCM7 PMID:15538388; 6 more
- TRIO: enables, IPI with DISC1 PMID:17043677; IPI with CARMIL1 PMID:19846667; IPI with RAC1 PMID:21422296; IPI with UniProtKB:Q811T9-1 PMID:21422296; 2 more
- ARHGEF19: enables, IPI with RHOA PMID:18256687; IPI with PAK5 PMID:32296183
- OR5H1: enables, IPI with MOB2 PMID:32296183
- CLDN5: enables, IPI with CLDN1 (occurs in retinal pigment epithelial cell) PMID:25323998; IPI with CLDN2 (occurs in retinal pigment epithelial cell) PMID:25323998; IPI with CLRN2 PMID:32296183; IPI with LAT PMID:32296183; 34 more
- INTS4: enables, IPI with POLR2A PMID:16239144; IPI with HGS PMID:25416956; IPI with USHBP1 PMID:25416956; IPI with ZMIZ2 PMID:25416956; 6 more
- INSYN2A (inhibitory synaptic factor 2A): enables, IPI with HSF2BP PMID:32296183; IPI with UniProtKB:Q05BL1 PMID:32296183; IPI with BACH2 PMID:32296183
- FOXJ2 (forkhead box J2): enables, IPI with EGLN3 PMID:25416956; IPI with CSTF2T PMID:32296183; IPI with EGLN3 PMID:32296183
- NOA1: enables, IPI with DAP3 PMID:19103604; IPI with MRPL12 PMID:19103604; IPI with NDUFA9 PMID:19103604; IPI with MRPS27 PMID:19103604; 1 more
- RNF41: enables, IPI with ERBB4 PMID:11867753; IPI with BIRC6 PMID:14765125; IPI with UniProtKB:O88738 PMID:15314180; IPI with UniProtKB:Q80U87 PMID:15314180; 38 more
- FKBP4: enables, IPI with HSF1 PMID:11583998; IPI with GLMN PMID:12604780; IPI with UniProtKB:P35467 PMID:14638689; IPI with HSP90AA1 PMID:19875381; 41 more
- ABI3 (ABI family member 3): enables, IPI with EIF3H PMID:16189514; IPI with KIAA0408 PMID:16189514; IPI with HOMER1 PMID:16189514; IPI with CEP44 PMID:16189514; 83 more
- ORC2 (origin recognition complex subunit 2): enables, IPI with MCM10 PMID:11095689; IPI with MCM10 (occurs in nucleus) PMID:11095689; IPI with ORC1 (occurs in nucleus; occurs in origin recognition complex) PMID:11931757; IPI with MCM3 (occurs in nucleus) PMID:12364596; 27 more
- DTD2: enables, IPI with HDHD2 PMID:22939629
- CALR: enables, IPI with HLA-F PMID:10605026; IPI with HLA-B PMID:15056662; IPI with APP PMID:15896298; IPI with TAP1 PMID:17055437; 85 more
- GYPB (glycophorin B (MNS blood group)): enables, IPI with UBQLN1 PMID:25416956; IPI with UBQLN1 PMID:25910212; IPI with HSD17B13 PMID:32296183; IPI with S1PR3 PMID:32296183; 1 more
- RCC1: enables, IPI with RAN PMID:11336674; IPI with XPO1 PMID:11932251; IPI with RANBP3 PMID:11932251; IPI with ARRB2 PMID:16820410; 14 more
- MGLL: enables, IPI with ADRB2 PMID:28298427; IPI with HPCAL1 PMID:28514442; IPI with HPCAL1 PMID:33961781
- CERS2: enables, IPI with SLC22A1 PMID:11543633; IPI with ASGR1 PMID:11543633; IPI with ASGR2 PMID:11543633; IPI with ATP6V0C PMID:11543633; 15 more
- FAM20B (FAM20B glycosaminoglycan xylosylkinase): enables, IPI with DCN PMID:25331875; IPI with DCN PMID:25789606; IPI with ASPHD2 PMID:28514442; IPI with BSCL2 PMID:32296183; 9 more
- VWA5A: enables, IPI with UniProtKB:Q6FHY5 PMID:32296183; IPI with SPSB1 PMID:32296183; IPI with PRTFDC1 PMID:32296183
- TRIB2: enables, IPI with PARVG PMID:32296183; IPI with SPRED1 PMID:32814053
- SLC2A4: enables, IPI with CLTCL1 PMID:19478182; IPI with CLTC PMID:19478182; IPI with CREB3 PMID:25910212; IPI with ALG13 PMID:33961781
- BMP5: enables, IPI with UniProtKB:Q6PGN1 PMID:30097509; IPI with UniProtKB:Q6FHY5 PMID:32296183
- SUMF1: enables, IPI with SGSH PMID:15962010; IPI with SUMF2 (occurs in endoplasmic reticulum) PMID:15962010; IPI with CTRC PMID:28514442; IPI with SGSH PMID:33961781; 2 more
- POU2AF2: enables, IPI with POU2F3 PMID:35576971
- ABHD8: enables, IPI with FNDC3B PMID:32296183; IPI with ZNF410 PMID:32296183; IPI with UniProtKB:P0DTC9 PMID:39225180; IPI with ZDHHC12, NLRP3 PMID:39225180
- MKRN1: enables, IPI with TP53 PMID:19536131; IPI with CDKN1A PMID:19536131; IPI with SDCBP PMID:32296183; IPI with NAA10 PMID:32296183; 11 more
- CDK12: enables, IPI with UniProtKB:Q9JMG6 PMID:12841360
- MON2: enables, IPI with GGA1 PMID:18418388; IPI with SNX3 PMID:30213940; IPI with DOP1B PMID:30213940; IPI with DOP1A (occurs in early endosome; occurs in recycling endosome; occurs in lysosome; occurs in endoplasmic reticulum-Golgi intermediate compartment membrane) PMID:31324769
- XPC: enables, IPI with RAD23B PMID:10488153; IPI with ERCC3 PMID:10734143; IPI with GTF2H1 PMID:10734143; IPI with PSMC5 PMID:17693435; 21 more
- PALM3: enables, IPI with SIGIRR PMID:21187075
- TRAPPC12: enables, IPI with TRAPPC3, TRAPPC2, TRAPPC10, TRAPPC11 PMID:21525244; IPI with TRAPPC3, TRAPPC2, TRAPPC11, TRAPPC2L PMID:21525244; IPI with TRAPPC2, TRAPPC10, TRAPPC11, TRAPPC9 PMID:21525244; IPI with TRAPPC10, TRAPPC11 PMID:21525244; 7 more
- USP7: enables, IPI with TRAF5 PMID:11279055; IPI with TRAF2 PMID:11279055; IPI with TRAF1 PMID:11279055; IPI with TRAF3 PMID:11279055; 81 more
- ZNRD2: enables, IPI with CCT5 PMID:16189514; IPI with CCT3 PMID:16189514; IPI with CCNH PMID:16189514; IPI with UniProtKB:Q9Q2G4 PMID:22190034; 20 more
- SDHAF2: enables, IPI with SDHA PMID:19628817; IPI with SDHA PMID:26496610; IPI with SDHA PMID:28514442; IPI with CYP4F2 PMID:32296183; 2 more
- MAGEB6: enables, IPI with HTT PMID:23275563; IPI with PHC2 PMID:25416956; IPI with HACL1 PMID:25416956; IPI with UniProtKB:Q2M1J3 PMID:32296183; 16 more
- KIZ: enables, IPI with PCNT PMID:16980960; IPI with ODF2 PMID:16980960; IPI with AKAP9 PMID:16980960; IPI with TUBGCP2 PMID:16980960; 7 more
- DDX31 (DEAD-box helicase 31): enables, IPI with NPM1 PMID:23019224; IPI with SRP14 (occurs in nucleus) PMID:30021884; IPI with SRP14 (occurs in nucleus) PMID:33961781
- SULT4A1: enables, IPI with PIN1 PMID:19439498; IPI with POT1 PMID:21044950; IPI with BCL6B PMID:28514442; IPI with UniProtKB:P0DMM9 PMID:32152050; 14 more
- PLEKHA1: enables, IPI with MPDZ PMID:11802782; IPI with SH3BP4 PMID:18654987; IPI with GRID2IP PMID:36115835; IPI with MPDZ PMID:36115835; 19 more
- TTR: enables, IPI with ATF4 PMID:16189514; IPI with AGER PMID:16716307; IPI with APP PMID:18272491; IPI with MT3 PMID:20646067; 60 more
- ATP5PD: enables, IPI with ATP5PB (occurs in nucleus) PMID:19688755; IPI with ATP5F1B (occurs in nucleus) PMID:30021884; IPI with ATP5PF (occurs in nucleus) PMID:30021884; IPI with ATP5PB (occurs in nucleus) PMID:30021884; 6 more
- HACL2: enables, IPI with CEP76 PMID:25416956
- WTIP: enables, IPI with LATS1 PMID:20303269; IPI with SAV1 PMID:20303269; IPI with LATS2 PMID:20303269; IPI with EIF4E PMID:20616046; 9 more
- GCLM: enables, IPI with GCLC PMID:28514442; IPI with OSGIN1 PMID:32296183; IPI with GCLC PMID:33961781; IPI with GCLC PMID:40205054; 1 more
- CALM1: enables, IPI with EPB41 PMID:10692436; IPI with UniProtKB:P40136 PMID:11807546; IPI with LYST PMID:11984006; IPI with CACNA1C PMID:15140941; 17 more
- ZNF266: enables, IPI with KRTAP5-9 PMID:25416956; IPI with KRTAP10-7 PMID:25416956; IPI with KRT40 PMID:25416956; IPI with CEP70 PMID:25416956; 11 more
- ACTL8: enables, IPI with CERT1 PMID:25416956; IPI with CERT1 PMID:32296183
- WRN (WRN RecQ like helicase): enables, IPI with RPA1 PMID:10373438; IPI with XRCC6 PMID:10783163; IPI with XRCC5 PMID:10783163; IPI with XRCC6 (occurs in nucleus) PMID:11328876; 29 more
- ZBTB42: enables, IPI with ZBTB7B PMID:32296183; IPI with POLR1C PMID:32296183; IPI with NCK2 PMID:32296183; IPI with PLA2G6 PMID:32296183; 45 more
- CAPNS1: enables, IPI with CAPN2 PMID:10639123; IPI with CAPN2 PMID:18519038; IPI with RASA1 PMID:18761085; IPI with AGTRAP PMID:25416956; 3 more
- REV1: enables, IPI with MAD2L2 PMID:11485998; IPI with MAD2L2 PMID:20164194; IPI with FAAP20 PMID:22266823; IPI with POLK, MAD2L2 PMID:23143872; 2 more
- OLFM4 (olfactomedin 4): enables, IPI with NOD2 PMID:20534456; IPI with NOD1 PMID:20534456; IPI with LDLRAD1 PMID:25416956; IPI with SYNE4 PMID:25416956; 32 more
- UFSP1: enables, IPI with VPS37C PMID:32296183; IPI with VGLL3 PMID:32296183; IPI with TBX3 PMID:32296183; IPI with TLX3 PMID:32296183; 35 more
- XRCC2: enables, IPI with RAD51D PMID:10749867; IPI with RAD51D PMID:10871607; IPI with RAD51D PMID:11751635; IPI with RAD51C PMID:11842113; 15 more
- SLC9A7: enables, IPI with SCAMP1 PMID:15840657; IPI with SCAMP2 PMID:15840657; IPI with SCAMP5 PMID:15840657
- PCOLCE: enables, IPI with BMP1 PMID:20207734; IPI with BMP1 PMID:20979576; IPI with COL5A1 PMID:20979576; IPI with APP PMID:24117177; 7 more
- TOMM20 (translocase of outer mitochondrial membrane 20): enables, IPI with AIP PMID:14557246; IPI with NDUFB10 PMID:14557246; IPI with ECHS1 PMID:14557246; IPI with APEX1 PMID:20231292; 3 more
- ZNF397 (zinc finger protein 397): enables, IPI with SCAND1 PMID:20211142; IPI with ZNF446 PMID:20211142; IPI with PRKAA2 PMID:25416956; IPI with LMO4 PMID:25416956; 16 more
- PTH: enables, IMP (has input PTH1R) PMID:11604398; IPI with PTH1R PMID:19674967; IPI with ASPH PMID:32296183
- ANXA7: enables, IPI with PDCD6 PMID:12445460; IPI with SRI PMID:17699613; IPI with PDCD6 PMID:18256029; IPI with SRI PMID:9268363
- PDHA2: enables, IPI with UniProtKB:Q6FHY5 PMID:32296183
- NEUROD4 (neuronal differentiation 4): enables, IPI with MAGEB4 PMID:32296183; IPI with TCF4 PMID:32296183; IPI with PIN1 PMID:32296183
- TRIR: enables, IPI with SNRPA PMID:16189514; IPI with SNRPA PMID:22365833; IPI with SNRPA PMID:32296183
- NFU1: enables, IPI with HIRA PMID:11342215; IPI with EPM2A PMID:12915448; IPI with UniProtKB:Q9Q2G4 PMID:22190034; IPI with TRIM23 PMID:25416956; 20 more
- MEFV: enables, IPI with PYCARD PMID:11498534; IPI with CASP1 PMID:16785446; IPI with PSTPIP1 PMID:17964261; IPI with PYCARD PMID:17964261; 5 more
- ACADS: enables, IPI with DPEP1 PMID:28514442; IPI with DPEP1 PMID:33961781
- FNTA: enables, IPI with FNTB PMID:11687658; IPI with FNTB PMID:12036349; IPI with FNTB PMID:12825937; IPI with FNTB PMID:15170324; 18 more
- AURKAIP1: enables, IPI with AURKA PMID:12244051; IPI with FAM9B PMID:25416956; IPI with ABHD4 PMID:32296183; IPI with DEFB127 PMID:32296183
- MAP3K8: enables, IPI with NFKB1 PMID:12832462; IPI with NFKB1 PMID:14743216; IPI with NFKB2 PMID:14743216; IPI with TNIP2 PMID:14743216; 9 more
- PYDC2: enables, IPI with NLRP2 PMID:17178784; IPI with PYCARD PMID:17178784
- AKR1B10: enables, IPI with ACACA (occurs in cytoplasm) PMID:18056116; IPI with TERF2IP PMID:21044950; IPI with AKR1B15 PMID:33961781
- FAHD2A: enables, IPI with FAHD2B PMID:28514442; IPI with CALR PMID:32814053; IPI with DLST PMID:32814053; IPI with NEK7 PMID:32814053; 2 more
- SPAG11B: enables, IPI with TTC23 PMID:32296183; IPI with UBQLN2 PMID:32296183
- EVI5L: enables, IPI with NUDT18 PMID:16189514; IPI with NUDT18 PMID:19060904; IPI with UniProtKB:A1A5B0 PMID:32296183; IPI with DRC4 PMID:32296183; 8 more
- SLC25A6: enables, IPI with UniProtKB:P0C0U1 PMID:16201016; IPI with VDAC1 PMID:21370995; IPI with VDAC1 (occurs in mitochondrion) PMID:21370995; IPI with LRRK2 PMID:21370995; 18 more
- NOLC1 (nucleolar and coiled-body phosphoprotein 1): enables, IPI with ARRB2 PMID:17620599; IPI with ARRB1 PMID:17620599; IPI with UniProtKB:P04591-PRO_0000038593 PMID:22190034; IPI with KBTBD8 PMID:26399832; 3 more
- LTBP2 (latent transforming growth factor beta binding protein 2): enables, IPI with FBN1, LTBP1 PMID:17293099; IPI with FBLN5 PMID:17581631; IPI with FBLN5 PMID:40205054
- ZIC2 (Zic family zinc finger 2): enables, IPI with EFHD1 PMID:33961781; IPI with EFHD1 PMID:34819669
- SKAP2: enables, IPI with PTPN22 PMID:21719704; IPI with EGFR PMID:27956147
- ZBTB6: enables, IPI with UniProtKB:G2XKQ0 PMID:25416956; IPI with SUMO1 PMID:25416956; IPI with ZBTB26 PMID:25416956; IPI with ZBTB48 PMID:32296183; 7 more
- SERPINI2: enables, IPI with UBQLN1 PMID:16189514; IPI with UBQLN1 PMID:16713569; IPI with SGTB PMID:21516116; IPI with UBQLN1 PMID:21516116; 7 more
- SRSF5: enables, IPI with CECR2 PMID:12762840; IPI with SRPK2 PMID:23602568; IPI with ZRSR2 PMID:32296183; IPI with SRPK2 PMID:32707033; 1 more
- PDHA1: enables, IPI with PDHB (occurs in mitochondrion) PMID:12651851; IPI with PDHB PMID:19081061; IPI with PDHB (occurs in mitochondrion) PMID:29128334; IPI with IMMT (occurs in mitochondrion) PMID:29128334; 5 more
- TGFB1I1: enables, IPI with SLC6A4 PMID:12177201; IPI with TRAF4 (occurs in lamellipodium) PMID:16330715; IPI with MAPK15 PMID:16624805; IPI with PTK2 PMID:21900206; 3 more
- ATPAF2: enables, IPI with ATP5F1A PMID:11410595; IPI with PRDM14 PMID:21516116; IPI with IKZF3 PMID:21516116; IPI with SORBS2 PMID:25416956; 109 more
- STK32C: enables, IPI with HSP90AB1 PMID:22939624; IPI with HGS PMID:32296183; IPI with HSP90AB1 PMID:32707033; IPI with YWHAE PMID:36931259
- NCS1: enables, IPI with IL1RAPL1 PMID:12783849; IPI with DTX2 PMID:16189514; IPI with DTX2 PMID:21516116; IPI with RIC8A PMID:25074811; 23 more
- ACAP1 (ArfGAP with coiled-coil, ankyrin repeat and PH domains 1): enables, IPI with GRB2 PMID:17474147; IPI with GRB2 PMID:25814554; IPI with NEBL PMID:32296183; IPI with FCHSD2 PMID:32296183; 7 more
- ZNF302: enables, IPI with CEP70 PMID:25416956; IPI with CEP70 PMID:31515488; IPI with KRTAP10-6 PMID:32296183; IPI with WFS1 PMID:32814053; 6 more
- SPRR1A: enables, IPI with TGM1 PMID:10066784; IPI with GLIS1 PMID:32296183
- CBLB: enables, IPI with CRKL PMID:10022120; IPI with SH3KBP1 PMID:12177062; IPI with GRB2 PMID:12577067; IPI with NCK2 PMID:16189514; 68 more
- KCNQ3: enables, IPI with UniProtKB:P0DP23 PMID:27564677
- SUPT5H: enables, IPI with POLR2A PMID:10075709; IPI with SUPT4H1 PMID:10075709; IPI with PPIA PMID:16169070; IPI with CDK7 PMID:16327805; 21 more
- CNKSR2: enables, IPI with LRRC7 PMID:12390249; IPI with UniProtKB:Q8ML92 PMID:18287031; IPI with EGFR PMID:27956147; IPI with GRID2IP PMID:36115835; 21 more
- PCNA: enables, IPI with CDKN1A PMID:10873631; IPI with MSH3 PMID:11005803; IPI with MSH6 PMID:11005803; IPI with UniProtKB:Q9Z111 PMID:11022036; 124 more
- CARD10: enables, IPI with BCL10 PMID:11259443; IPI with BCL6B PMID:32296183; IPI with CYSRT1 PMID:32296183; IPI with PRPF3 PMID:32296183; 94 more
- RGS3: enables, IPI with ACD PMID:21044950; IPI with PLSCR1 PMID:25416956; IPI with GORASP2 PMID:25416956; IPI with CYSRT1 PMID:32296183; 4 more
- PTK2 (protein tyrosine kinase 2): enables, IPI with EPHA2 PMID:10655584; IPI with MYH9 PMID:10822899; IPI with BMX PMID:11331870; IPI with TRIP6 PMID:14688263; 71 more
- TTC23: enables, IPI with BHLHE40 PMID:25416956; IPI with TADA2A PMID:25416956; IPI with CCNDBP1 PMID:25416956; IPI with LDOC1 PMID:25416956; 117 more
- LRWD1 (leucine rich repeats and WD repeat domain containing 1): enables, IPI with GMNN PMID:20932478; IPI with ORC2 PMID:20932478; IPI with CDT1 PMID:20932478
- IFNGR1: enables, IPI with IFNG PMID:11250200; IPI with STAT1 PMID:15780933; IPI with IFNG PMID:28514442; IPI with RUSF1 PMID:28514442; 19 more
- BHLHE41: enables, IPI with RXRA PMID:19786558; IPI with HIF1A PMID:22801492
- MAB21L3: enables, IPI with EMD PMID:25416956; IPI with KRTAP10-9 PMID:25416956; IPI with UniProtKB:Q6PIK7 PMID:25416956; IPI with PHC2 PMID:25416956; 30 more
- ZNF304: enables, IPI with USP28 PMID:24623306
- ADAMTS12: enables, IPI with COMP PMID:16611630; IPI with UniProtKB:Q9R0G6 PMID:16611630; IPI with A2M PMID:18485748; IPI with COMP PMID:18485748; 8 more
- PRAME: enables, IPI with EZH2 PMID:16179254; IPI with ELOC PMID:21822215; IPI with ELOC PMID:23460923; IPI with UniProtKB:Q9BKS1 PMID:23460923
- SERTM1: enables, IPI with GPR42 PMID:32296183; IPI with CLDN7 PMID:32296183; IPI with GJB1 PMID:32296183; IPI with CD53 PMID:32296183; 9 more
- VPS37A: enables, IPI with TRIM42 PMID:25416956; IPI with TSG101 PMID:25416956; IPI with TSG101 PMID:32296183; IPI with UniProtKB:G5E9A7 PMID:32814053; 21 more
- POF1B: enables, IPI with FRS3 PMID:32296183; IPI with PPL PMID:32296183; IPI with RFPL3 PMID:32296183; IPI with COL8A1 PMID:32296183; 9 more
- PANX1: enables, IPI with VAMP5 PMID:32296183; IPI with TNF PMID:32296183; IPI with APOA2 PMID:32296183; IPI with FDFT1 PMID:32296183; 8 more
- WIPF3: enables, IPI with WASL PMID:23414517; IPI with WASL PMID:28514442; IPI with WASL PMID:33961781; IPI with WASL PMID:35271311
- MT1M: enables, IPI with CYSRT1 PMID:32296183; IPI with KRTAP5-9 PMID:32296183; IPI with SMCP PMID:32296183; IPI with KRTAP5-1 PMID:32296183; 2 more
- PPP1R9B: enables, IPI with CDKN2A PMID:11278317; IPI with PPP1CA PMID:15231748; IPI with SPATA13 PMID:19151759; IPI with PPP1CA PMID:22321011; 15 more
- FAM81A: enables, IPI with TXLNA PMID:32296183; IPI with STX1B PMID:32296183; IPI with PCM1 PMID:32296183; IPI with ZNF655 PMID:32296183; 3 more
- HMGA1: enables, IPI with NFKB1 PMID:10400641; IPI with UniProtKB:O75798 PMID:10428834; IPI with JUN PMID:10428834; IPI with RARG PMID:10428834; 17 more
- NOXA1: enables, IPI with NOX1 PMID:16329988; IPI with NOXO1 PMID:16636067; IPI with NOXO1 PMID:17126813; IPI with SH3PXD2B PMID:19755710; 48 more
- NIP7: enables, IPI with NOL8 PMID:14660641; IPI with SBDS PMID:17643419; IPI with CRX PMID:25416956; IPI with NECAB2 PMID:25416956; 5 more
- HASPIN: enables, IPI with UniProtKB:P84228 PMID:19918049; IPI with HSP90AB1 PMID:22939624; IPI with HSF2BP PMID:32296183; IPI with MDFI PMID:32296183
- AMDHD2: enables, IPI with TRIP13 PMID:25416956; IPI with GNPDA2 PMID:25416956; IPI with GNPDA2 PMID:29892012; IPI with TRIP13 PMID:32296183; 7 more
- USO1: enables, IPI with PHYKPL PMID:25416956; IPI with AKAP9 PMID:25416956; IPI with XPO7 PMID:25416956; IPI with DUSP12 PMID:25416956; 2 more
- S1PR1 (sphingosine-1-phosphate receptor 1): enables, IPI with CD69 PMID:16525420; IPI with RAMP2 (occurs in plasma membrane) PMID:39083597; IPI with RAMP3 (occurs in plasma membrane) PMID:39083597
- PSMB4: enables, IPI with SMAD1 PMID:15231748; IPI with PSMG3 PMID:17189198; IPI with PSMB5 PMID:17948026; IPI with PSMB7 PMID:17948026; 45 more
- RIOK3: enables, IPI with CASP10 PMID:19557502; IPI with CASP10 PMID:21988832; IPI with IRF3 PMID:24807708; IPI with TBK1 PMID:24807708; 1 more
- COG8: enables, IPI with GEM PMID:25416956; IPI with MYEF2 PMID:25416956; IPI with UniProtKB:A0A0S2Z4Q4 PMID:26871637; IPI with HGS PMID:26871637; 7 more
- TIMM29: enables, IPI with TOMM40 PMID:27554484; IPI with TIMM10B PMID:27554484; IPI with TIMM22 PMID:27718247; IPI with ALOX15 PMID:28514442; 1 more
- OTUD7A: enables, IPI with SMAD4 PMID:35512704
- MRPS31 (mitochondrial ribosomal protein S31): enables, IPI with STAT3 PMID:21988832
- FBXL17: enables, IPI with SUFU PMID:24035498; IPI with SUFU PMID:27234298; IPI with SKP1 PMID:27705803; IPI with SKP1 PMID:30190310; 5 more
- MSH4: enables, IPI with MSH5 PMID:16397227; IPI with MSH5 PMID:22401567; IPI with EIF3F PMID:23725059
- VIPR1: enables, IPI with VIP PMID:23597562; IPI with PRDM5 PMID:32296183
- SHC2: enables, IPI with EGFR PMID:16273093; IPI with ERBB2 PMID:16273093; IPI with MET PMID:24728074; IPI with KIT PMID:24728074
- TP53TG5: enables, IPI with UniProtKB:I6L9F6 PMID:32814053; IPI with GRN PMID:32814053
- FAM9B: enables, IPI with HAPSTR1 PMID:24722188; IPI with SUCLA2 PMID:25416956; IPI with PSMD14 PMID:25416956; IPI with SDCBP PMID:25416956; 169 more
- KIAA1328: enables, IPI with SMC3 PMID:15656913; IPI with UniProtKB:A2BDD9 PMID:32296183; IPI with CEP290 PMID:32296183; IPI with LMO1 PMID:32296183; 35 more
- PATL1: enables, IPI with DDX6 PMID:20543818; IPI with EDC4 PMID:20543818; IPI with DCP2 PMID:20543818; IPI with CNOT1 PMID:20584987; 36 more
- ABCC6: enables, IPI with GRID2IP PMID:36115835; IPI with MPDZ PMID:36115835; IPI with DLG4 PMID:36115835; IPI with APBA1 PMID:36115835; 18 more
- DNM1: enables, IPI with NCK1 PMID:10206341; IPI with GRB2 PMID:10206341; IPI with UniProtKB:P19120, UniProtKB:Q27974 PMID:12791276; IPI with FNBP1 PMID:15252009; 23 more
- CPLX1: enables, IPI with SNAP25 PMID:21785412; IPI with SNAP25 PMID:21785414
- NBL1 (NBL1, DAN family BMP antagonist): enables, IPI with NCS1 PMID:25416956; IPI with ZMIZ2 PMID:25416956; IPI with UBQLN1 PMID:25416956; IPI with DPEP2NB PMID:32296183; 20 more
- CLDN16: enables, IPI with UniProtKB:O97758 PMID:14628289; IPI with CLDN19 PMID:18188451; IPI with CLDN19 PMID:19706394; IPI with UniProtKB:Q9Z0S3 PMID:22373575; 1 more
- MYCBPAP: enables, IPI with MYCBP PMID:12151104; IPI with MYCBP (occurs in cytoplasm) PMID:12151104; IPI with MYCBP (occurs in cytoplasm) PMID:12223483
- METTL2B (methyltransferase 2B, tRNA N3-cytidine): enables, IPI with DALRD3 PMID:32427860
- DENND1B (DENN domain containing 1B): enables, IPI with LNX1 PMID:32296183
- GFAP (glial fibrillary acidic protein): enables, IPI with PDLIM1 PMID:16189514; IPI with VIM PMID:16189514; IPI with PDZK1 PMID:16189514; IPI with KIAA0408 PMID:16189514; 239 more
- PPP1R12C: enables, IPI with TNKS2 PMID:12080061; IPI with SMAD3 PMID:21988832; IPI with TNKS2 PMID:22153077; IPI with RBM17 PMID:25416956; 14 more
- DNALI1 (dynein axonemal light intermediate chain 1): enables, IPI with HTT PMID:15383276; IPI with HTT PMID:17500595; IPI with PRMT6 PMID:23455924; IPI with SIAH1 PMID:25416956; 71 more
